# Infantile inflammatory bowel disease with neurological involvement ORPHA:565788

Organism: Homo sapiens
Source: Enrichr library Orphanet Augmented 2021
Set type: genes associated with a disease
Resource: http://www.orphadata.org/

Genes (101):
CSK, NFKB2, VASP, RAC2, MED15, ELF4, EFHD2, RHOG, STX11, SHKBP1, IKBKG, FBRS, ITPRIP, EMP3, FLT3LG, PRR14, DOK1, FXYD5, PLEKHO2, ARAP1, ADCY7, LRCH4, FHOD1, EML3, TLN1,
EHBP1L1, RELB, IL17RA, ADGRE5, STAT6, ARPC1B, MAP2K3, STX4, HDAC10, FERMT3, CALHM2, GPSM3, SH2B3, LRP10, PLK3, STK10, CCND3, PRKD2, RNPEPL1, RIN3, TRADD, CNN2, APOBEC3C, ARID5A, TOR4A,
RELA, MAN2B1, CCM2, FMNL1, ARHGEF1, SIPA1, KLF2, TGFB1, MYO9B, PPM1M, GMIP, R3HDM4, CRTC2, PPP6R1, PML, TCIRG1, RGS19, BCL3, MOB3A, SH3BGRL3, TNIP1, MRTFA, CMTM3, CTDSP1, ORAI1,
COTL1, TTC7A, TSC22D4, TWF2, GNAI2, ARHGAP45, UBALD2, SELPLG, JUNB, SH3BP1, TYK2, SLC10A3, PPP1R18, PRMT2IP, FURIN, IL4R, ZYX, TRPV2, TICAM1, FHL3, LYL1, CYBA, EHD1, RHBDF2, RARA,
RNF166
